Set: Shwachman-Diamond syndrome
Species: Homo sapiens
Database: Enrichr library Jensen DISEASES
Set type: genes associated with a disease
Resource: http://diseases.jensenlab.org/

Genes (16):
- ABCA13 (ATP binding cassette subfamily A member 13)
- AGO2 (argonaute RISC catalytic component 2)
- ARFIP2 (ARF interacting protein 2)
- DKC1 (dyskerin pseudouridine synthase 1)
- EFL1 (elongation factor like GTPase 1)
- EIF6 (eukaryotic translation initiation factor 6)
- ELANE (elastase, neutrophil expressed)
- LGALS9C (galectin 9C)
- MPL (MPL proto-oncogene, thrombopoietin receptor)
- NAA25 (N-alpha-acetyltransferase 25, NatB auxiliary subunit)
- RPS14 (ribosomal protein S14)
- RPS27L (ribosomal protein S27 like)
- SBDS (SBDS ribosome maturation factor)
- SCARF2 (scavenger receptor class F member 2)
- SGK2 (serum/glucocorticoid regulated kinase 2)
- TPST1 (tyrosylprotein sulfotransferase 1)
